Organism: Homo sapiens
Source: Enrichr library Rare Diseases AutoRIF Gene Lists
Set type: genes associated with a disease
Resource: https://amp.pharm.mssm.edu/geneshot/

Genes (115):
ACR, ADM, AGA, APC, APCS, APP, BAX, BPI, C2, C3, C4A, C4B, CA2, CAD, CASP3, CCL2, CCL3, CCL4, CCL5, CCR4, CD14, CD1A, CD1C, CD2, CD28,
CD4, CD40, CD44, CD5, CD68, CD80, CD83, CD86, CEACAM5, CFTR, CLDN1, CLDN4, CPE, CPZ, CRP, CXCL2, CYP3A4, CYP3A5, DBP, DEFB1, DEFB4A, DST, EGF, EGFL7, EGFR,
EPCAM, ESAM, F12, FEV, FOS, FOXP3, GPT, HBD, HBZ, HDAC2, HLA-A, HLA-B, HLA-C, HLA-DRB1, HLA-DRB5, HP, ICAM1, IDE, IL10, INA, ITCH, JMJD6, KCNA4, KIN, KIT,
KL, KY, LUM, MAL, MED4, MIP, MMP9, MPO, MTR, MUC1, MUC2, MUC21, MUC4, MUC5AC, MUC5B, MUC7, MUCL3, NMS, NTM, OCLN, PRDM2, PRDM8, RAX, REG3A, REN,
SACS, SCT, SFTA2, SFTPA2, SLPI, SMAD2, SMAD3, SMAD7, SSB, STRADA, TAP1, TAP2, TENT5A, TNF, TRIO

Gene set: Diffuse panbronchiolitis
